Disease: autoimmune glomerulonephritis
Species: Xenopus tropicalis
Database: Alliance of Genome Resources disease annotations
Description: An autoimmune disease of urogenital tract that is located in the renal glomerulus.
Identifier: DOID:0040094
Parent terms: is a autoimmune disease of urogenital tract
Evidence codes: IEA electronic annotation

Associated genes (1):
- fgl2 (fibrinogen like 2): implicated via orthology, IEA based on Fgl2 (Mmu)
